Organism: Candida tropicalis MYA-3404
Source: Gene Ontology annotations
Aspect: biological process
Evidence codes: IEA electronic annotation

Genes annotated directly (2):
- SMI1 (Smi1p): acts upstream of or within, IEA
- KRE5 (Kre5p): acts upstream of or within, IEA

GO term: fungal-type cell wall beta-glucan biosynthetic process
The chemical reactions and pathways resulting in the formation of beta-glucans, compounds composed of glucose residues linked by beta-D-glucosidic bonds, found in the walls of fungal cells.
Identifier: GO:0070880
Synonyms: fungal-type cell wall beta-glucan anabolism; fungal-type cell wall beta-glucan biosynthesis; fungal-type cell wall beta-glucan formation; fungal-type cell wall beta-glucan synthesis
Parent terms: is a cell wall beta-glucan biosynthetic process; is a fungal-type cell wall polysaccharide biosynthetic process; is a fungal-type cell wall beta-glucan metabolic process
